# MYC (MYC proto-oncogene, bHLH transcription factor)

Organism: Homo sapiens
Source: ChEA3 tissue library, all tissues
Content: genes co-expressed with the factor in samples of this tissue

Co-expressed genes (300):
AKR7A2P1 KLF1 MYBBP1A PPRC1 EIF3B CLPTM1L RPTOR WDR4 IFRD2 BRD9 DHX37 TYRO3P GEMIN4 URB1 NUTM2G JRK RCC1 RBM14 PTBP1 GCN1 CLUH GRWD1 CAD EIF4G1 VARS1
PPAN FASTKD4 CCDC86 PES1 ZBTB45P2 SLC38A5 NOP14 TOMM40 TSSK5P C1QBP EIF5A RAVER1 ATAD3A INCENP MAF1 MCM2 NOP2 BRD2 RP11-216M21.1 THOP1 DDX54 NLE1 HNRNPAB NUP210 RRP9
RBM15 TWNK DDX11 SLX1A PCNX3 TTLL12 LONP1 PRRC2A POLG SNRPB SMPD4 HCFC1 SLC39A3 AK2 PRPF8 TRAP1 HPDL POLD1 CCN1 SRSF2 NR4A1 NOLC1 PTGES2 SND1 NSUN2
TICRR CH507-42P11.8 IPO4 SNRPA CHERP SIK1 TFR2 RPL8 RPL29 NOL6 MTA2 PDCD11 EEF2 LDLR NOC2L CYC1 REPIN1 ILF3 FPGS RRP1 IMPDH2 EIF3C U2AF2 SRRT POM121
MYO19 GATA2 MTCL1 SLC43A3 DAZAP1 PFAS PWP2 FUS ELAC2 LRRC14 PHF19 TFAP2A MEN1 PRMT1 SF3B3 TFDP1 TRMT1 ZNF574 HNRNPL PRPF19 SRCAP MRPL12 MOGS SIGMAR1 RP11-822E23.6
HASPIN HNRNPF PRCC RNF126 PSMD3 PIEZO1 TMEM201 UBTF TKT DIDO1 SLC7A5 MRPL4 RP11-80H5.5 ANKRD27 TRIM28 LRRC59 IRAK1 YARS1 WDR46 SLC25A6 LYL1 NAT10 PA2G4 INTS5 NELFB
NUMA1 TRRAP MCM7 NUP188 NCAPD2 RANGAP1 MAT2A RNPS1 UPF1 RPL12 ZNF598 MCM5 PCYT2 WDR5 GATAD2A PHB2 GATA1 DKC1 GALNT2 SMG5 NME2 RRS1 PPP6R1 INTS1 URB2
MRPS34 MAZ KHSRP TUFM PABPC4 E2F4 LARP1 SLC1A5 SART1 POLE ZNF831 BCOR DDX39A KIFC1 HDGF STIP1 NOP9 BLTP2 SF3A2 LINC03040 FKBP4 PRSS21 RRP1B ATXN2L SMARCA4
PPIA POLR1A USP36 IMP3 KLF16 SEC16A ATAD3B FARSA SHMT2 RASSF1 XPO5 AR NPM3 MCM4 HNRNPUL1 YDJC POLRMT MKI67 TCOF1 ASXL1 ARMC6 HPS6 RPS2 DDX28 ABCF2
EIF4H EEF1D MFNG ESPL1 LMNB2 ZBTB45P1 NOB1 SRM GANAB PPAN-P2RY11 CCAR2 LRFN4 MEPCE SLBP POLR3H AC010970.2 RPUSD1 MDH2 PHB1 CCT7 FBL SMARCD2 MRPS2 EPPK1 SSRP1
RRP7A TCF20 POLD2 SLC7A1 SPN HSF1 FMC1-LUC7L2 RNF40 ANKLE2 TONSL CCDC85C PMPCA ENOSF1 PTDSS1 DDX21 MYB SLC25A10 MARK2 MCM3 ANAPC2 GTF2H4 SNRNP200 SERBP1 SPON2 PLD6
DPP7 GTF3A NUP205 BYSL BCAR3 SETD1A ACACA TAF4B FEN1 ZMYND19 ATP13A1 NCAPD3 CIZ1 RFWD3 E2F1 CCDC71 FADD PYCR1 CTPS1 H2AX SDHA CTNNBL1 AUP1 DUS3L RANBP1
